cardiac epithelial to mesenchymal transition
Gallus gallus, Gene Ontology annotations

A transition where a cardiac epithelial cell loses apical/basolateral polarity, severs intercellular adhesive junctions, degrades basement membrane components and becomes a migratory mesenchymal cell.

Identifier: GO:0060317
Synonyms: heart epithelial to mesenchymal transition
Parent terms: is a epithelial to mesenchymal transition; part of heart morphogenesis
Child terms with annotated genes: epithelial to mesenchymal transition involved in endocardial cushion formation (4); epithelial to mesenchymal transition involved in coronary vasculature morphogenesis (1); endocardial cushion to mesenchymal transition (1)
Aspect: biological process
Evidence codes: IEA electronic annotation; IEP expression pattern; IMP mutant phenotype; ISA sequence alignment; ISS sequence or structural similarity; TAS traceable author statement

Genes annotated directly (11):
- TGFBR2 (transforming growth factor beta receptor 2): involved in, TAS PMID:17587820; IEP PMID:8631497
- ATVR1 (serine/threonine-protein kinase receptor): involved in, IMP PMID:10885742; IMP PMID:15766759
- HEYL (hes related family bHLH transcription factor with YRPW motif like): involved in, IEA
- CCNB1 (cyclin B1): involved in, IMP PMID:17250821
- CDH5 (cadherin 5): involved in, IMP PMID:17250821
- TGFB2 (transforming growth factor beta 2): involved in, TAS PMID:17587820; ISS; IEA; ISA PMID:10401723
- TGFB3 (transforming growth factor beta 3): involved in, TAS PMID:17587820; IMP PMID:18461597
- OLFM1 (olfactomedin 1): involved in, IMP (occurs in atrioventricular canal) PMID:23264563
- BMP2 (bone morphogenetic protein 2): involved in, IMP PMID:18461597; IEA
- TBX3 (T-box transcription factor 3): involved in, IEA
- NOTCH1 (notch 1): involved in, IEA

Further genes annotated to more specific terms (3):
BVES HAS2 RBPJ
